Transcription factor: TP53 (tumor protein p53) (part 6 of 6)
Species: Homo sapiens
Database: UniBind robust binding sites
Method: ChIP-seq peaks with a well-placed motif match, within 1000 bases of a transcription start site; from most of the collection's experiments

Genes with a site, most supported first, continued:
COL18A1-AS2, COL18A1, PCBP3, AJ011931.1, AP001476.3, FTCD, AP001469.3, C21orf58, PCNT, LOC128092249, DIP2A, ENSG00000289421, PRMT2, IL17RA, ATP6V1E1, LINC00528, AC016026.2, MICAL3, PEX26, AC016027.1, ENSG00000288683, TUBA8, SLC25A1, UFD1-AS1, C22orf39,
GP1BB, TBX1, TXNRD2, TANGO2, ZNF74, KLHL22, ENSG00000290981, BCRP2, UBE2L3, LOC107985532, MIR301B, MIR130B, AP000553.9, YPEL1, IGLV6-57, LOC100533679, ENSG00000232603, IGLVI-42, ZNF280B, PRAME, PRAME-AS, AC244250.1, RSPH14, RAB36, BCR,
BCRP8, GUSBP11, VPREB3, CHCHD10, SMARCB1, DERL3, ADORA2A, LHFPL7, LOC105372969, ENSG00000285690, IGLL3P, LRP5L, ASPHD2, ENSG00000226912, Z97353.2, LINC02554, LOC105372980, ENSG00000289489, MIR3199-1, MIR3199-2, ENSG00000276675, TTC28, HSCB, CHEK2, EMID1,
THOC5, AC004882.3, MTMR3, ENSG00000289846, ENSG00000279699, CASTOR1, TBC1D10A, SF3A1, CCDC157, RNF215, SEC14L2, SEC14L6, DUSP18, OSBP2, MORC2, TUG1, AC005005.3, RNF185, MIR3928, RNU6-1128P, RPS26P59, PRR14L, YWHAH, YWHAH-AS1, FBXO7,
LARGE1-AS1, MCM5, MB, APOL6, RBFOX2, APOL3, FOXRED2, IFT27, NCF4, ENSG00000235237, RAC2, CDC42EP1, PDXP-DT, PDXP, POLR2F, C22orf23, CSNK1E, TPTEP2-CSNK1E, ENSG00000291015, DDX17, CBY1, FAM227A, JOSD1, APOBEC3B, LOC107985563,
CBX7, PDGFB, MGAT3, ENSG00000261202, ADSL, ENSG00000284431, SGSM3, ENSG00000272834, MCHR1, L3MBTL2, SNU13, C22orf46P, SHISA8, SEPTIN3, NAGA, Z99716.2, PHETA2, TCF20, NFAM1, SERHL2, RRP7BP, BIK, TSPO, SCUBE1-AS1, RTL6,
KIAA0930, AL008718.2, LOC107985535, ENSG00000182257, ENSG00000241990, ENSG00000197182, PKDREJ, TTC38, CERK, TRCR1, LOC105377205, ZBED4, ALG12, CRELD2, PANX2, SELENOO, TRABD-AS1, MAPK12, MAPK11, PLXNB2, CR559946.1, CR559946.2, TYMP, KLHDC7B-DT, ENSG00000289947,
KLHDC7B, CHKB, CHKB-DT, ENSG00000251322, LRRN1, ARL8B, EDEM1, AC026202.3, OXTR, TADA3, ARPC4, ARPC4-TTLL3, TTLL3, RPUSD3, PRRT3-AS1, AC022007.1, BRK1, TATDN2, ENSG00000289763, SEC13, AC022001.2, AC022001.3, TAMM41, TIMP4, ENSG00000223398,
HDAC11, HDAC11-AS1, ENSG00000287059, AC090952.2, SH3BP5, AC090945.1, MIR563, AC090948.2, TBC1D5, LOC105376975, ENSG00000228956, AC116096.1, UBE2E2, UBE2E2-DT, UBE2E1, THRB, ENSG00000228791, TOP2B, ENSG00000272282, CMC1, TGFBR2, OSBPL10-AS1, CMTM6, DYNC1LI1, CNOT10,
GLB1, TMPPE, SUSD5, LINC01811, ARPP21-AS1, ENSG00000230067, LRRFIP2, ITGA9, CTDSPL, ITGA9-AS1, PLCD1, ACAA1, XYLB, LOC105377035, SLC25A38, AC099332.1, MYRIP, LOC124900557, ENSG00000223797, ZNF619, ENSG00000234287, ULK4, RPL7AP83, VIPR1, SS18L2,
SEC22C, ENSG00000289558, NKTR, ZBTB47, ENSG00000230084, CCDC13-AS1, CCDC13, POMGNT2, ENSG00000271192, AC006058.3, ZNF852, ZNF35, KIAA1143, KIF15, TMEM42, MIR564, AC098649.1, EXOSC7, TMEM158, ENSG00000232455, CCR9, ENSG00000236930, CXCR6, FYCO1, ENSG00000288717,
ENSG00000288703, CCR5, CCRL2, CCR5AS, TMIE, MYL3, NBEAL2, ENSG00000280173, ELP6, CDC25A, CAMP, PFKFB4, UCN2, MIR4793, ENSG00000228350, QARS1, USP4, DAG1, AMIGO3, IP6K1, MST1R, AC105935.1, MON1A, RBM5, MIR5787,
IFRD2, HYAL2, TUSC2, DOCK3, MIR4787, MANF, ENSG00000288988, DCAF1, TEX264, LOC124906237, POC1A, BAP1, TNNC1, UQCC5, ITIH1, STIMATE, STIMATE-MUSTN1, TKT, ACTR8, ERC2, CCDC66, TASOR, ARHGEF3, APPL1, HESX1,
DNAH12, ABHD6, KCTD6, ACOX2, RN7SL863P, SYNPR, C3orf49, THOC7, MAGI1-IT1, FRMD4B, SAMMSON, AC104633.2, FOXP1, ENSG00000270562, EIF4E3, ENSG00000241022, ENSG00000272710, ENSG00000290410, LINC03214, CADM2, VGLL3, CHMP2B, MIR4795, KRT8P25, LOC128031834,
ENSG00000283367, ARL13B, DHFR2, EPHA6, LOC124909397, CRYBG3, ENSG00000282527, AC026100.1, GABRR3, PDLIM1P4, FILIP1L, TBC1D23, AC129803.1, NIT2, TMEM45A, SENP7, TRMT10C, CEP97, NXPE3, ENSG00000242759, DUBR, ENSG00000239828, CD47, IFT57, ENSG00000241777,
ENSG00000244561, AC117430.1, PHLDB2, C3orf52, SLC9C1, CD200, CCDC80, ENSG00000242770, GTPBP8, AC074044.1, ENSG00000240751, SPICE1, ENSG00000285943, USF3, AC108693.2, TIGIT, ENSG00000243276, IGSF11, ARHGAP31-AS1, ADPRH, ENSG00000272967, PLA1A, STXBP5L, AC072026.2, POLQ,
HCLS1, ILDR1, WDR5B, ENSG00000242531, WDR5B-DT, KPNA1, LOC107984000, PARP15, HACD2, ENSG00000239523, HEG1, SLC12A8, SNX4, OSBPL11, LOC124909426, KLF15, PLXNA1, PRR23E, ENSG00000288769, MCM2, PODXL2, ENSG00000285600, MGLL, RNU2-37P, EFCC1,
JMJD4P1, RAB43, AC108673.2, COPG1, RPL32P3, LOC124906284, LINC02014, COL6A6, NPHP3, NPHP3-AS1, NPHP3-ACAD11, BFSP2-AS1, ENSG00000214301, ENSG00000201827, TOPBP1, ENSG00000291042, SRPRB, AC080128.2, SLCO2A1, AMOTL2, KY, CLDN18, DZIP1L, ARMC8, ESYT3,
PIK3CB, COPB2, COPB2-DT, RBP1, AC110716.1, PXYLP1, GRK7, TRPC1, AC072028.1, PCOLCE2, PAQR9, PAQR9-AS1, SLC9A9, ZIC1, EEF1A1P45, LINC01998, ENSG00000244541, SELENOT, ENSG00000244668, LOC101928105, CLRN1, ENSG00000239265, GPR171, SETP11, ENSG00000238755,
DHX36, PLCH1, TIPARP, LINC00886, ENSG00000240875, PTX3, ENSG00000241723, MLF1, MLF1-DT, LXN, RARRES1, LOC100287290, IL12A, C3orf80, IL12A-AS1, TRIM59, TRIM59-IFT80, KPNA4, KRT8P12, ARL14, AC112770.1, AC069243.1, TERC, Telomerase-vert, ACTRT3,
AC078802.1, LRRC34, RNU4-38P, SKIL, CLDN11, ENSG00000285218, EIF5A2, TNIK, ENSG00000279673, NLGN1, NAALADL2, MIR7977, TBL1XR1, LOC105374235, KCNMB3, MFN1, TTC14, TTC14-DT, SOX2, ENSG00000289435, LINC01206, AC084211.1, AC083801.2, EIF3EP4, DCUN1D1,
MCCC1, SNHG33, KLHL6, MAP6D1, ABCC5, ENSG00000205955, EIF2B5, ENSG00000272721, DVL3, PSMD2, EIF4G1, FAM131A, THPO, CHRD, ENSG00000289500, EHHADH, MIR5588, IGF2BP2, ETV5-AS1, RNU6-1105P, MCF2L2P1, LINC02043, ENSG00000289971, ST6GAL1, LOC101929106,
MASP1, LOC101929130, ENSG00000289331, ENSG00000290021, LPP-AS2, P3H2, P3H2-AS1, ENSG00000223812, RN7SKP222, FGF12-AS2, LINC02026, CPN2, LRRC15, GP5, ENSG00000231770, TMEM44, ENSG00000229334, AC090505.2, XXYLT1-AS1, LOC124909475, ACAP2, AC124944.3, RNU2-11P, SDHAP1, PCYT1A,
ZDHHC1P1, UBXN7, FBXO45, WDR53, ENSG00000232065, RNU6-646P, SENP5, ENSG00000289446, ENSG00000289828, AC128709.1, BDH1, SDHAP4, RPL35A, ZNF718, ATP5ME, MYL5, SLC49A3, PCGF3-AS1, TMEM175, GAK, DGKQ, MAEA, UVSSA, AC078852.2, SLBP,
FGFR3, NSD2, NICOL1, POLN, HAUS3, ENSG00000290263, ZFYVE28, CFAP99, TNIP2, SH3BP2, ENSG00000278778, RGS12, ADRA2C, ENSG00000284727, ENSG00000290888, LYAR, ZBTB49, CYTL1, STK32B, LINC02481, BLOC1S4, ENSG00000287331, KIAA0232, TADA2B, GRPEL1,
ACOX3, TRMT44, CPZ, ENSG00000284636, SLC2A9-AS1, LOC100422637, ZNF518B, ENSG00000287154, AC025539.1, RAB28, ENSG00000246095, ENSG00000250634, CPEB2, BST1, FGFBP1, PROM1, TAPT1, TAPT1-AS1, QDPR, LAP3, SLIT2, KCNIP4, ENSG00000289201, TBC1D19, ENSG00000250038,
PCDH7, ARAP2, MIR4801, PGCKA1, ENSG00000288073, PGM2, TBC1D1, KLF3, ENSG00000231160, TLR6, TMEM156, KLHL5, AC079921.2, WDR19, ENSG00000249207, AC108471.3, UBE2K, CHRNA9, RNA5SP160, SHISA3, AC097451.1, GABRG1, GABRA4, CORIN, SLC10A4,
OCIAD1, OCIAD2, CWH43, SGCB, USP46, USP46-DT, FIP1L1, ENSG00000282278, CHIC2, ENSG00000287534, PDGFRA, KIT, SRD5A3, ENSG00000288695, CLOCK, ENSG00000272969, NMU, EXOC1, POLR2B, NOA1, RPL21P47, LOC105377261, CENPC, UGT2B17, ENSG00000251074,
ENSG00000249735, ENSG00000251284, ENSG00000250100, SULT1B1, RNU6-784P, AC009570.1, RUFY3, CXCL5, ENSG00000287037, AC107072.1, ENSG00000233860, SEPTIN11, ENSG00000289586, AC092542.1, ANTXR2, FGF5, PRKG2, HNRNPDL, HPSE, CDS1, WDFY3, WDFY3-AS2, KLHL8, DSPP, RNU6-1298P,
HERC6, MMRN1, STPG2, TSPAN5, ENSG00000260641, AC019131.1, LOC100507053, ENSG00000246560, SLC9B1, SLC9B2, ENSG00000248740, CXXC4-AS1, CXXC4, PPA2, SGMS2, CYP2U1, CYP2U1-AS1, LEF1, LEF1-AS1, RPL34, RPL34-DT, OSTC, ETNPPL, MCUB, GAR1,
GAR1-DT, ENSG00000288913, PITX2, ENSG00000288692, ENSG00000288691, ENSG00000288685, ZGRF1, LARP7, MIR302CHG, AC106864.1, UGT8, ENSG00000248139, NDST3, PRSS12, SYNPO2, GTF2IP12, ENSG00000291203, PDE5A, SMIM43, PP12613, BLTP1, BBS12, ENSG00000224786, FGF2, AFG2A,
NUDT6, PPIAP76, TUBAP10, FAT4, AC097462.3, INTU, LARP1B, LINC02615, LOC101927259, SCLT1, C4orf33, AC096763.1, ELF2, UCP1, RNF150, GAB1, GUSBP5, SMAD1, ZNF827, AC097372.1, MIR4799, MAB21L2, SH3D19, FHIP1A, GATB,
FHDC1, ENSG00000287642, SFRP2, LRAT, MAP9, CTSO, AC096736.2, LINC02272, PDGFC, ENSG00000250622, TMEM144, ENSG00000249901, FNIP2, FSTL5, NAF1, CPE, SCGB1D5P, ENSG00000287188, ENSG00000279384, SH3RF1, NEK1, LINC02174, GALNT7, GALNT7-DT, MIR548T,
HMGB2, ENSG00000288728, SAP30, AC108169.1, MIR1305, CDKN2AIP, IRF2-DT, AC099343.4, AC084871.1, ACSL1, MIR3945, TRPC6P7, AC093824.2, CFAP97, SNX25, SORBS2-AS1, SORBS2, FAT1, ENSG00000250658, LOC105377603, ENSG00000248925, PDCD6, PDCD6-AHRR, TPPP, ENSG00000289088,
ZDHHC11B, LOC124906471, ZDHHC11, LOC124900931, AC116351.2, SLC12A7, ENSG00000287486, LINC01511, ENSG00000279908, ENSG00000288549, IRX4, ENSG00000249116, ENSG00000289075, ENSG00000250529, ICE1, ICE1-DT, TENT4A, MIR4278, MTRR, FASTKD3, LINC02221, MIR6131, AC092336.1, LINC02212, LINC02213,
ANKRD33B, ENSG00000250106, DNAH5, ENSG00000286970, ANKH, ENSG00000272057, FBXL7, ZNF622, ENSG00000289112, BASP1, BASP1-AS1, AC026785.3, LINC02217, LOC124900199, ENSG00000233974, AC113386.1, C5orf22, DROSHA, PDZD2, ZFR, NPR3, LOC124900957, RAI14, NIPBL, NIPBL-DT,
NUP155, EGFLAM, EGFLAM-AS5, CARD6, MROH2B, CCDC152, HMGCS1, ENSG00000188850, HCN1, NDUFS4, HSPB3, ENSG00000280159, ESM1, GZMOP, GPX8, MCIDAS, MTREX, DHX29, ENSG00000249410, IL31RA, AC008914.1, PSMC1P4, PDE4D-AS1, LINC02057, DIMT1,
RGS7BP, ADAMTS6, ERBIN, ENSG00000269961, SREK1, AC025442.1, ENSG00000248846, ENSG00000249057, AC010280.1, CENPH, ENSG00000280187, CCDC125, MARVELD2, LOC101928924, GTF2H2C, MCCC2, ENSG00000251467, ENSG00000247993, ENSG00000251604, ARHGEF28, GCNT4, POC5, ENSG00000278237, PDE8B, ARSB,
JMY, ENSG00000251675, RASGRF2, ENSG00000251450, MIR4280HG, ADGRV1, AC123595.1, NR2F1-AS1, ENSG00000287447, RHOBTB3, ELL2, AC104123.1, AC099509.2, LIX1, RGMB-AS1, ENSG00000249515, LOC105379100, FAM174A, FAM174A-DT, SLCO4C1, MACIR, EFNA5, ENSG00000272523, ENSG00000289260, ENSG00000271849,
WDR36, AC008572.1, SRP19, ENSG00000286839, PGGT1B, AC008494.3, ARL14EPL, SEMA6A-AS1, LOC124900192, SNCAIP, ANCV1RP, SNX24, PPIC, ENSG00000249996, PRDM6, PRDM6-AS1, LOC107986448, AC025465.2, ZNF608, C5orf63, ENSG00000279446, AC011416.3, PRRC1, SLC12A2, SLC12A2-DT,
FBN2, CHSY3, HINT1, CDC42SE2, CSF2, PDLIM4, ENSG00000197536, ENSG00000283782, IL4, KIF3A, GDF9, UQCRQ, ENSG00000248245, FSTL4, TCF7, ENSG00000270177, XTBD1, AC008406.3, MACROH2A1, AC026691.1, TIFAB, VTRNA2-1, Vault-3, SMIM32, HNRNPA0,
RNU6-1148P, KIF20A, CDC23, ENSG00000120709, CDC25C, KDM3B, EGR1, CTNNA1, CTNNA1-AS1, SIL1, SNORA74D, SPATA24, STING1, CXXC5-AS1, ENSG00000250692, AC008438.2, EIF4EBP3, IK, NDUFA2, MIR3655, VTRNA1-3, PCDHAC1, ENSG00000288892, PCDHB1, PCDHB5,
PCDHGC3, RN7SL68P, DIAPH1-AS1, DELE1, ENSG00000249881, PRELID2, STK32A, ENSG00000250343, DPYSL3, C5orf46, SPINK13, ABLIM3, RNU6-588P, RN7SL868P, SLC26A2, HMGXB3, TIGD6, ENSG00000241907, CD74, ENSG00000286331, SYNPO, RBM22, DCTN4, ANXA6, CCDC69,
GM2A, AC011374.1, SPARC, SAP30L-AS1, HAND1, RPL21P57, MIR378H, MRPL22, ENSG00000271477, AC008676.1, ADAM19, THG1L, LSM11, ENSG00000279204, RNF145, AC134043.2, PWWP2A, CCNJL, ZBED8, HMMR, NUDCD2, WWC1, RARS1, ENSG00000253861, PANK3,
ENSG00000248222, ENSG00000279752, C5orf58, ENSG00000288615, KCNMB1, KCNIP1-OT1, KCNIP1, ENSG00000253348, RANBP17, NPM1, MIR3912, FBXW11, ENSG00000288799, UBTD2, SH3PXD2B, ENSG00000253959, LINC01484, ENSG00000248929, MSX2, SFXN1, CLTB, ENSG00000280139, GPRIN1, UIMC1, RAB24,
PRELID1, LMAN2, DOK3, LOC728554, PROP1, HNRNPAB, ENSG00000289390, ENSG00000253698, AACSP1, CCDC86P2, ZFP2, ZNF879, MIR1229, MGAT4B, MRNIP, MRNIP-DT, TBC1D9B, MAPK9, MAPK9-DT, GFPT2, CNOT6, ENSG00000250900, TRIM7, AC008443.9, ENSG00000233937,
AL357054.4, FOXC1, GMDS, GMDS-DT, MYLK4, SERPINB1, SERPINB9, BPHL, TUBB2A, ENSG00000288840, PSMG4, PXDC1, FAM50B, RPS25P7, ECI2, ECI2-DT, AL136309.4, PSMC1P11, RPP40, LYRM4-AS1, PPP1R3G, ENSG00000220446, AL031123.5, RREB1, RIOK1,
CAGE1, ENSG00000234115, DSP, SLC35B3, ENSG00000285219, TFAP2A-AS2, AL138885.2, AL138885.3, GCNT2, GCM2, ENSG00000235051, SYCP2L, AL445430.2, TMEM170B, HIVEP1, EDN1, PHACTR1, ENSG00000145979, ENSG00000289257, RANBP9, ENSG00000285639, ENSG00000234261, ENSG00000286631, KIF13A, KDM1B,
DEK, RNU6-263P, AL022726.1, CDKAL1, ENSG00000287404, ENSG00000289368, NRSN1, ALDH5A1, TDP2, ACOT13, ENSG00000288851, LOC105374981, H2BC1, H2AC1, SLC17A1, H1-1, H3C1, HFE, ENSG00000283064, H4C4, H3C4, H2BC9, H3C9P, BTN3A1, LOC105374988,
GUSBP2, ZNF391, ENSG00000217862, H2BC14, H2AC14, H2AC16, H1-5, H3C11, ENSG00000176933, ZKSCAN3, ZSCAN23, TRIM27, MAS1LP1, UBD, ZDHHC20P1, HLA-F, ENSG00000225864, AL645939.5, ENSG00000227262, HLA-K, HLA-A, ENSG00000227766, RNF39, TRIM26, TRIM39,
AL662873.1, ENSG00000229068, NRM, DDR1, ENSG00000222895, TCF19, CCHCR1, HCG27, AL662844.4, MIR6891, ENSG00000228432, HLA-B, AL671883.3, C6orf47, MSH5, MSH5-SAPCD1, EHMT2, NOTCH4, ENSG00000235040, TAP2, ENSG00000250264, HLA-DMB, AL645941.1, ENSG00000230313, SLC39A7,
RXRB, PFDN6, WDR46, MIR6834, RGL2, ENSG00000289100, KIFC1, CUTA, SYNGAP1, ZBTB9, ENSG00000274259, LINC00336, IP6K3, GRM4, SMIM29, SMIM29-AS1, RPS10, RPS10-NUDT3, RPS10P13, TAF11, ANKS1A, RPL10A, ARMC12, ENSG00000232909, ENSG00000288747,
SRPK1, ETV7, ENSG00000224666, KCTD20, PXT1, RN7SL748P, RNU1-88P, PANDAR, CPNE5, PIM1, BTBD9, GLP1R, DAAM2, ENSG00000237947, APOBEC2, ENSG00000231102, ENSG00000124593, FRS3, PRICKLE4, TOMM6, ENSG00000223946, TAF8, TRERF1, UBR2, SRF,
CRIP3, ABCC10, POLR1C, AL136131.3, SCIRT, DRC5, CDC5L, SUPT3H, ADGRF5, CD2AP, ENSG00000270761, ADGRF4, RN7SKP116, C6orf141, CRISP1, PKHD1-AS1, PAQR8, LOC730101, GSTA6P, LOC128092246, LOC128031835, COL21A1, ENSG00000276576, BAG2, ENSG00000226803,
PRIM2, LINC00680, LOC101927293, ENSG00000283352, KHDRBS2, EEF1B2P5, PHF3, ENSG00000230910, LOC127898563, OGFRL1, MIR30A, EIF3EP1, ENSG00000226840, ENSG00000235174, ENSG00000229862, MYO6, MEI4, PHIP, AL356776.2, HMGN3, HMGN3-AS1, LCA5, AL391840.3, AL132875.3, TTK,
BCKDHB, LINC02542, DOP1A, LINC02535, NT5E, SNX14, SYNCRIP, ENSG00000271793, ZNF292, LOC124901355, GJB7, ENSG00000213204, CFAP206, SLC35A1, RNU6-444P, CNR1, RNGTT, ENSG00000289931, PM20D2, PM20D2-AS1, TUBB3P1, RRAGD, ANKRD6, LYRM2, CASP8AP2,
ENSG00000287789, KLHL32, POU3F2, FBXL4, USP45, LIN28B, LIN28B-AS1, ENSG00000290011, LINC02532, MIR587, ENSG00000234206, NR2E1, FOXO3, ARMC2, CEP57L1, GPR6, WASF1, CDC40, AMD1, RPF2, SLC16A10, FYN, AL357514.1, ENSG00000236347, ENSG00000289925,
MARCKS, HDAC2, RPSAP43, CALHM6, RSPH4A, ZUP1, ASF1A, MCM9, AL137009.1, FAM184A, MAN1A1, AL078600.1, GJA1, HSF2, PKIB, SMPDL3A, RNF217, RNF217-AS1, HDDC2, TRMT11, RNF146, ECHDC1, THEMIS, ENSG00000289190, EPB41L2,
MOXD1, STX7, HLFP1, VNN3P, RPS12, AL355881.1, AHI1, AHI1-DT, ENSG00000216519, MAP7, MAP7-AS1, IL20RA, ENSG00000220412, LINC02539, ENSG00000226004, ENSG00000229922, CCDC28A, CCDC28A-AS1, ABRACL, HECA, LOC102723690, LOC100129554, ENSG00000232618, AIG1, ENSG00000229017,
ENSG00000257065, PLAGL1, EPM2A, AL023806.1, FBXO30, EPM2A-DT, ADGB, ADGB-DT, STXBP5, SAMD5, AL359382.2, UST, ENSG00000236591, ENSG00000219487, LOC124901426, GINM1, RAET1E, ENSG00000218996, AKAP12, CCDC170, ESR1, ENSG00000217372, RGS17, AL590867.1, ENSG00000288520,
TFB1M, LOC115308161, TMEM242, ENSG00000271040, AL117344.2, MIR3692, SNX9-AS1, SYNJ2, CACYBPP3, TMEM181, DYNLT1, AL627422.2, ENSG00000213076, LOC124901449, Z97205.1, AL627443.3, HNRNPA1P49, SFT2D1, LOC100289495, ENSG00000249141, MIR3939, CCR6, AL121935.1, ENSG00000289838, AFDN,
LINC01558, ENSG00000226445, PHF10, LINC00574, PDCD2, ENSG00000249852, LOC105375118, GET4, MIR339, GPER1, ZFAND2A, ZFAND2A-DT, INTS1, LOC105375303, NUDT1, MRM2, ENSG00000286192, ENSG00000288792, GNA12, FOXK1, RBAK, RBAK-RBAKDN, WIPI2, TNRC18, ENSG00000290091,
ENSG00000228974, CYTH3, ZNF316, ENSG00000290835, MIOS, ENSG00000272894, GLCCI1, ENSG00000233108, ICA1, COXFA4, AC007029.1, PHF14, SCIN, LOC107986768, AC011891.2, ENSG00000271253, ARL4A, AC011287.1, AHR, SNX13, ENSG00000279048, POLR1F, SP8, SNHG26, AC005082.1,
AC005082.2, TRA2A, CCDC126, GSDME, SPMIP4, ENSG00000290106, MIR148A, AC010719.1, NFE2L3, SNX10, SNX10-AS1, ENSG00000286507, HOXA1, HOTAIRM1, ENSG00000276528, HOXA4, HOXA9, ENSG00000277469, HIBADH, AC004549.1, CREB5, AC005013.1, CHN2, AC004593.2, ENSG00000225264,
DPY19L2P3, SCRN1, MTURN, LOC105375216, NOD1, AVL9, ENSG00000287249, DPY19L2P1, AC006960.3, ANLN, AOAH, ELMO1, SFRP4, TRGV9, ENSG00000225992, TRGV7, TRGV5, TRG-AS1, RALA, AC004837.4, RN7SL496P, ENSG00000290065, HECW1, AC005537.1, UBE2D4,
ENSG00000239556, PGAM2, AC017116.1, POLM, GCK, YKT6, CAMK2B, ENSG00000279853, DDX56, OGDH, ZMIZ2, ADCY1, ENSG00000290107, AC004869.2, UPP1, ENSG00000285536, DDX43P2, ZPBP, ENSG00000287521, IKZF1, FIGNL1, ENSG00000290114, ENSG00000288798, RN7SKP218, SEC61G,
SEC61G-DT, ENSG00000280890, AC099681.2, ZNF713, ENSG00000249773, MRPS17, LINC02848, AC092634.4, ZNF727, ENSG00000285544, ZNF736, ZNF680, LOC124901656, ZNF107, ZNF138, ENSG00000289108, ENSG00000282381, VKORC1L1, GUSB, ENSG00000289015, RABGEF1, AC027644.3, AUTS2, CT66, GALNT17,
NSUN5, BCL7B, MLXIPL, VPS37D, CLDN3, EIF4H, CLIP2, ENSG00000287815, AC211433.2, ENSG00000279005, GTF2I, RCC1L, RHBDD2, ENSG00000228829, ENSG00000290730, YWHAG, ZP3, UPK3B, LINC03009, GSAP, ENSG00000273341, PTPN12, PHTF2, TMEM60, MAGI2,
MAGI2-AS3, SEMA3C, PCLO, ENSG00000230244, AC005009.1, ABCB4, ABCB1, RUNDC3B, AC003991.1, CLDN12, ENSG00000273299, AC002456.1, MTERF1, LOC112267986, CYP51A1, CYP51A1-AS1, AC007566.1, AC000065.1, CDK6, CDK6-AS1, CALCR, MIR4652, TFPI2, ENSG00000234695, AC003092.1,
CASD1, SGCE, PEG10, PON3, ENSG00000290101, PDK4, ENSG00000231170, DYNC1I1, DLX6, ENSG00000284627, CCZ1P1, AC093799.1, BAIAP2L1, ENSG00000284840, SMURF1, ARPC1B, ATP5MF, ATP5MF-PTCD1, ZNF789, ZNF655, ENSG00000272647, CYP3A43, MBLAC1, AC073842.2, ENSG00000288976,
STAG3, GPC2, PMS2P1, ENSG00000272752, ENSG00000290682, PPP1R35, PPP1R35-AS1, AC092849.2, ENSG00000289760, ENSG00000184414, ENSG00000289886, GIGYF1, SLC12A9, SLC12A9-AS1, UFSP1, PLOD3, ZNHIT1, FIS1, LNCPRESS1, POLR2J, RNU6-1136P, PMPCB, SLC26A5, SLC26A5-AS1, ORC5,
RINT1, ATXN7L1, SYPL1, LOC105375440, PIK3CG, ENSG00000243193, SLC26A4, ENSG00000233705, IMMP2L, RNA5SP237, LSMEM1, SAMTOR, SMIM30, ENSG00000289630, TES, ENSG00000279086, ENSG00000275359, ANKRD7, TSPAN12, CPED1, AASS, ENSG00000234418, AC004594.1, TMEM229A, AC006148.1,
ZNF800, GCC1, IMPDH1, METTL2B, ENSG00000242588, ENSG00000273270, RNA5SP242, RNA5SP243, ATP6V1F, TSPAN33, SMKR1, LOC105375501, ENSG00000290319, UBE2H, CPA4, ENSG00000277269, KLF14, ENSG00000229858, H4P1, MKLN1, MKLN1-AS, AKR1B1, AKR1B10, AKR1B15, NUP205,
MTPN, TRIM24, ENSG00000234658, ATP6V0A4, RNU6-1272P, ZC3HAV1L, UBN2, KLRG2, TBXAS1, KDM7A, KDM7A-DT, ENSG00000103200, AC005692.2, AC004918.4, OR9A4, TRBV8-1, TRBV11-2, TRBV13, TRBV21-1, TRPV6, ZYX, FAM131B-AS2, DUTP3, ENSG00000286171, AC073140.2,
RNY1, GHET1, PDIA4, ZNF282, ZNF212, LOC155060, ACTR3C, LRRC61, REPIN1-AS1, LINC00996, GIMAP7, ENSG00000213205, GIMAP1, GIMAP1-GIMAP5, GIMAP5, NOS3, CDK5, SLC4A2, TMUB1, AGAP3, CHPF2, MIR671, PRKAG2-AS2, ENSG00000239911, GALNT11,
ENSG00000214106, AC099552.3, AC099552.5, AC008060.2, AC009403.3, LMBR1, MNX1, ENSG00000243479, FBXO25, TDRP, CLN8-AS1, AGPAT5, GS1-24F4.2, XKR5, ENSG00000284620, PRAG1, LINC02950, CLDN23, MFHAS1, LOC100420053, SOX7, XKR6, TDH-AS1, ENSG00000269954, GATA4,
FDFT1, AC069185.1, ENSG00000284746, ENSG00000284724, LOC729732, ENSG00000284613, LONRF1, C8orf48, SGCZ, ZDHHC2, PDGFRL, AP006248.6, ENSG00000271654, AC025062.3, PSD3-AS1, ENSG00000283402, CSGALNACT1-AS1, ATP6V1B2, LINC03023, NPM2, DMTN, SFTPC, POLR3D, MIR320A, SORBS3,
AC037459.3, CCAR2, EGR3, ENSG00000253125, RHOBTB2-AS1, LOC254896, ENSG00000284956, ENSG00000289584, R3HCC1, LOXL2-AS1, LOXL2, ENTPD4, ENSG00000253390, SLC25A37, AC107373.3, SDAD1P1, AC011726.3, EPHX2, CLU, SCARA5, PNOC, AC021678.2, ZNF395, LOC101929470, MIR3148,
SARAF, AC044849.1, TAGLN2P2, GSR, WRN, PURG, LOC128092250, AF279873.3, LINC01605, AC124067.4, ADGRA2, ENSG00000280064, EIF4EBP1, AC084024.3, PLPP5, TACC1, AC007991.2, AC007991.3, AC022733.2, SFRP1, GOLGA7, GPAT4, VDAC3, SLC20A2, RNU1-124P,
POMK, HGSNAT, ENSG00000253186, ENSG00000290028, PRKDC, UBE2V2, RNA5SP531, ENSG00000279881, ENSG00000253688, BRIX1P1, AC113194.1, TCEA1, MRPL15, SDR16C5, PENK, PENK-AS1, BPNT2, UBXN2B, SDCBP, AC022182.1, CLVS1, AC023866.2, BHLHE22, BHLHE22-AS1, LINC00251,
PDE7A, ENSG00000272192, DNAJC5B, TRIM55, SULF1, SLCO5A1, SLCO5A1-AS1, NCOA2, ENSG00000287230, EYA1, TRPA1, KCNB2, ENSG00000253784, AC111149.2, LY96, LINC01111, LOC124901966, LOC124900264, PAG1, ZFAND1, AC060765.1, LRRCC1, E2F5, AC011773.1, ENSG00000260493,
CA13, ENSG00000258256, WWP1, WWP1-AS1, ENSG00000248231, ENSG00000275103, OSGIN2, CALB1, LOC124906712, PIP4P2, OTUD6B, OTUD6B-AS1, AC120053.1, RBM12B, RBM12B-DT, RBM12B-AS1, GEM, RAD54B, ESRP1, INTS8, RNU6-1209P, AC068189.1, CPQ, AP003355.2, STK3,
OSR2, ENSG00000253180, ENSG00000235683, ENSG00000253666, RNU6ATAC41P, RNU4-83P, ENSG00000212994, SLEAR, RRM2B, ENSG00000246263, ODF1, MTCO1P4, FZD6, LOC105369147, ENSG00000285982, LOC124902096, ENSG00000253434, RAD21, RAD21-AS1, MIR3610, AARD, MED30, TNFRSF11B, ENSG00000244642, HAS2-AS1,
AC068228.3, SACK1A, ENSG00000253258, NTAQ1, KLHL38, AC090753.1, RNF139, RNF139-DT, ZNF572, CASC11, MIR1207, MIR1208, LOC124902027, EFR3A, HPYR1, DNAAF11, TMEM71, MIR7848, PTCSC1, ST3GAL1, ENSG00000261220, ENSG00000289050, LOC124900268, ENSG00000278454, AC040914.1,
ENSG00000274064, ENSG00000289263, PTP4A3, ASTILCS, MROH5, LOC124902031, TSNARE1, JRK, AC108002.1, LY6D, AC083841.2, LY6E, ENSG00000247317, ENSG00000291308, LY6S-AS1, RHPN1, GSDMD, LOC100310756, ENSG00000255050, MAPK15, AC105219.2, IQANK1, MIR937, NRBP2, AC109322.2,
PARP10, OPLAH, EXOSC4, AC109322.1, ENSG00000290230, CYC1, SCX, HSF1, BOP1, AC233992.1, DGAT1, FBXL6, TONSL, TMEM276-ZFTRAF1, KIFC2, TMEM276, LRRC24, ZNF251, ZNF34, ZNF517, COMMD5, ZNF252P-AS1, ZNF252P, KANK1-AS1, DMRT1,
DMRT2, VLDLR, LINC01231, RFX3, ENSG00000232104, ENSG00000288963, ENSG00000228322, GLIS3, AK3, AL353151.2, PLGRKT, RANBP6, GLDC, LINC02851, DMAC1, LOC100130801, ZDHHC21, RNU6-559P, CCDC171, BNC2, SMNP, HACD4, IFNA14, TUBB8P1, ENSG00000277653,
DMRTA1, LINC01239, CAAP1, PLAA, MOB3B, ENSG00000285103, AL589642.2, TMEM215, NOL6, ANKRD18B, ENSG00000231991, PTENP1, PTENP1-AS, ENSG00000227383, NUDT2, KIF24, DNAI1, FAM219A, CNTFR, CCL19, ENSG00000288583, CCL21, SPATA31G1, UNC13B, ATP8B5P,
LOC101926948, ARHGEF39, CLTA, MELK, PAX5, AL512604.3, EBLN3P, FBXO10, FRMPD1, EXOSC3, ENSG00000226055, ALDH1B1, RNA5SP283, LINC01410, AL512625.3, LOC124906869, MIR4477B, AL627230.1, FAM27B, PIP5K1B, FXN, ENSG00000285130, TJP2, BANCR, APBA1,
AL162412.1, PTAR1, RN7SL570P, SMC5, ENSG00000268364, TRPM3, CEMIP2, LOC101927234, RORB, GCNT1, PCA3, PRUNE2, GNA14-AS1, GNA14, ENSG00000234819, RPS20P25, ENSG00000237072, RASEF, AL499602.1, FRMD3-AS1, ENSG00000237529, RNU4-29P, NTRK2, AGTPBP1, GOLM1,
AL161447.2, DAPK1, ENSG00000287750, SPIN1, LOC124902204, AL390791.1, AL355607.1, AL158071.4, AUH, NFIL3, ROR2, ENSG00000225551, IPPK, BICD2, ANKRD19P, LOC101929748, ENSG00000288271, FAM120A, FAM120AOS, PHF2, MIRLET7A1HG, ZNF169, LINC02603, FBP1, ENSG00000158169,
AL161729.2, HSD17B3, ZNF367, CDC14B, PRXL2C, SLC71A3P, MIR1302-8, TMOD1, PTCSC2, AL354726.1, CORO2A, GALNT12, LOC124902229, NR4A3, STX17, ENSG00000255145, TMEFF1, PLPPR1, ALDOB, ENSG00000270982, CT70, TMEM38B, ENSG00000234323, ZNF462, LOC340512,
RPL31P43, AL358779.1, TMEM245, SVEP1, LPAR1, RNA5SP294, ECPAS, ZNF483, GNG10, SHOC1, RNU6-1013P, ENSG00000259953, ENSG00000225513, KIAA1958, ENSG00000230185, ENSG00000271631, ZNF883, ENSG00000291094, PRPF4, CDC26, POLE3, C9orf43, ENSG00000237073, ENSG00000227482, COL27A1,
AKNA, TNC, DELEC1, ENSG00000226604, ENSG00000234782, BRINP1, MEGF9, FBXW2, B3GALT9, CUTALP, GSN-AS1, LHX6, ZBTB26, STRBP, LHX2-AS1, LHX2, OLFML2A, WDR38, RPL35, ARPC5L, ENSG00000289285, GAPVD1, RN7SL30P, ZBTB43, TTC16,
PTRH1, AL162586.2, FPGS, MIR4672, EEIG1, NAIF1, AL360268.1, LCN2, TMSB4XP4, CERCAM, ODF2, RNU7-171P, SET, ENSG00000234705, PKN3, LRRC8A, KYAT1, PHYHD1, DOLPP1, AL592211.2, ENSG00000224307, ENSG00000226355, C9orf50, ASB6, PTGES,
MIR6855, ENSG00000224988, FNBP1, AL136141.1, NCS1, EXOSC2, LOC124900284, FAM78A, RAPGEF1, BARHL1, AL445645.1, AK8, SPACA9, TSC1, GTF3C5, LOC105376306, SURF1, SURF2, SURF4, STKLD1, ADAMTSL2, FAM163B, VAV2, BRD3OS, LOC100130548,
WDR5, ENSG00000273249, OLFM1, LINC02907, KCNT1, LHX3, CR392000.2, GPSM1, PMPCA, ENTR1, INPP5E, C9orf163, NOTCH1, NALT1, MIR4674, LINC01451, SNORA17B, ENSG00000273066, CCDC183-AS1, EDF1, TRAF2, MIR4479, FBXW5, LCNL1, ABCA2,
NPDC1, AL807752.2, UAP1L1, LRRC26, MIR3621, TMEM203, NDOR1, RNF208, RNF224, BX255925.1, BX255925.4, PNPLA7, DPH7, CACNA1B, MT-TF, MT-RNR1, MT-TV, MT-RNR2, MT-ND1, MT-ND3, MT-ND4, MT-CO3, MT-TG, MT-TR, MT-ND4L,
MT-TT, MT-TP, PLCXD1, PPP2R3B, AL732314.6, SLC25A6, ENSG00000289620, ENSG00000169084, ZBED1, CD99P1, MIR6089, LINC03112, PRKX, ENSG00000237490, STS, PUDP, MIR4767, ANOS1, ENSG00000282306, ENSG00000282501, SHROOM2, WWC3, MSL3, ENSG00000229083, OFD1,
TRAPPC2, GEMIN8, PIGA, PIR, ENSG00000285602, CA5BP1, CA5B, TXLNG, RBBP7, SCML1, LOC100419783, PHKA2, ENSG00000286724, SH3KBP1, BCLAF3, RPS6KA3, PRDX4, KLHL15, PDK3, SNRPEP9, TASL, GK, DMD, LOC100420325, AL121578.3,
SRPX, ENSG00000289122, BCOR, ENSG00000235685, ZNF674-AS1, ZNF674, ENSG00000270499, JADE3, NDUFB11, RBM10, UBA1, ZNF41, ENSG00000196741, SYN1, CFP, ENSG00000283743, UXT, UXT-AS1, ZNF630, AC244636.3, FTSJ1, PORCN-DT, RBM3, AC115618.1, WDR13,
WAS, SUV39H1, GLOD5, ENSG00000288908, TFE3, ENSG00000280116, ENSG00000289245, PRICKLE3, SYP, AC232271.1, ENSG00000227391, CLCN5, MIR532, MIR188, MIR8088, KDM5C, SMC1A, RIBC1, HUWE1, WNK3, ENSG00000278283, VCF2, RRAGB, SPIN3, ARHGEF9,
LOC128031833, AMER1, AL356317.2, LAS1L, AL034397.2, OPHN1, KIF4A, PDZD11, CXorf65, NONO, TAF1, INGX, CDX4, ENSG00000278039, RLIM, NEXMIF, ZDHHC15, PBDC1, ATRX, PGK1, MIR4328, APOOL, ZNF711, SATL1, KLHL4,
PCDH11X, SRPX2, GPRASP2, ARMCX5-GPRASP2, GPRASP3, ENSG00000223546, BEX4, TCEAL7, H2BW2, FAM199X, NRK, DNAAF6, NUP62CL, ENSG00000289923, NCBP2L, LOC101928335, PSMD10, ATG4A, ACSL4, ENSG00000289365, AMMECR1, ALG13, IL13RA2, LRCH2, DOCK11,
LINC01285, UBE2A, NKRF, ENSG00000289864, SNORA69, RNF113A, NDUFA1, ENSG00000101883, NKAPP1, C1GALT1C1, ENSG00000280142, THOC2, ENSG00000237331, STAG2, TENM1, ENSG00000232599, APLN, ENSG00000235189, BCORL1, OR13K1P, FIRRE, ENSG00000241418, STK26, LINC00629, PLAC1,
LINC02243, RTL8B, RTL8C, SMIM10L2A, ENSG00000231513, RBMX, FGF13, AFF2, AC002368.1, TMEM185A, MTM1, HMGB3, DUSP9, ABCD1, ARHGAP4, IRAK1, MIR718, MECP2, RPL10, AC245140.2, DNASE1L1, UBL4A, FAM3A, DKC1, MPP1,
FUNDC2, VBP1, VAMP7, AC006040.1, ZFY, PRKY, ENSG00000289826, UTY, TMSB4Y, ENSG00000290853
